monosaccharide binding
Saccharomyces cerevisiae S288C, Gene Ontology annotations

Binding to a monosaccharide. Monosaccharides are the simplest carbohydrates; they are polyhydroxy aldehydes H[CH(OH)]nC(=O)H or polyhydroxy ketones H[CHOH]nC(=O)[CHOH]mH with three or more carbon atoms. They form the constitutional repeating units of oligo- and polysaccharides.

Identifier: GO:0048029
Parent terms: is a carbohydrate binding; is a small molecule binding
Child terms with annotated genes: D-glucose binding (8); D-mannose binding (7); L-ascorbic acid binding (1)
Aspect: molecular function
Evidence codes: IBA biological aspect of ancestor

Genes annotated directly (1):
- PGI1 (glucose-6-phosphate isomerase): enables, IBA

Further genes annotated to more specific terms (16):
EMI2 EMP46 EMP47 FLO1 FLO10 FLO5 FLO9 GLK1 GPR1 HXK1 HXK2 NGK1 RGT2 SNF3 TPA1 UIP5
